Relations of Homo sapiens CLASP2 in curated interaction databases, through Pathway Commons

CLASP2 interacts with ACTR1A (BioGRID) [PMID 35271311]; ADRB2 (IntAct/BioGRID) [PMID 28298427]; AKAP9 (IntAct) [PMID 19242490]; AKR7L (BioGRID) [PMID 33961781]; AKT1 (IntAct/BioGRID) [PMID 25640309]; ANAPC15 (BioGRID) [PMID 33961781]; APOD (BioGRID) [PMID 33961781]; APP (BIND); ARL10 (BioGRID) [PMID 35844135]; ASB3 (BioGRID) [PMID 24337577]; ATF2 (BIND) [PMID 15546613]; ATG16L1 (BioGRID) [PMID 30196744]; BAP1 (BioGRID) [PMID 35446349]; CCNF (BioGRID) [PMID 33729478, 36114006]; CCR4 (IntAct/BioGRID) [PMID 28298427]; CD274 (BioGRID) [PMID 32941674]; CEBPA (BIND) [PMID 15588942]; CEBPD (BIND) [PMID 15588942]; CEBPE (BIND) [PMID 15588942]; CENPE (IntAct/BioGRID) [PMID 26496610, 35271311]; CENPJ (IntAct/BioGRID) [PMID 26496610, 35271311]; CEP170 (DIP) [PMID 20386726]; CFTR (IntAct) [PMID 36012204]; CIT (BioGRID) [PMID 31586073]; CLASP1 (BioGRID) [PMID 35271311].
CLASP2 interacts with CLIP1 (BioGRID/HPRD) [PMID 11290329, 34079125, 35271311]; CLIP2 (BioGRID/HPRD) [PMID 11290329]; CLIP4 (BioGRID) [PMID 35271311]; CREBBP (BIND/BioGRID) [PMID 15619633, 32238831]; CSGALNACT2 (IntAct/BioGRID) [PMID 28514442, 33961781]; CSNK2A1 (IntAct/BioGRID) [PMID 22113938]; CYB5B (BioGRID) [PMID 33961781]; DAB1 (BioGRID) [PMID 28285824]; DCAF7 (IntAct/BioGRID) [PMID 27173435]; DCTN1 (IntAct/BioGRID) [PMID 26638075, 34079125, 35271311]; DCTN2 (BioGRID) [PMID 35271311]; DDRGK1 (BioGRID) [PMID 32807901]; DNAJB1 (BioGRID) [PMID 33957083]; DNMT1 (BIND) [PMID 15688037]; DNMT3A (BIND) [PMID 15688037]; DNMT3B (BIND) [PMID 15688037]; DST (IntAct) [PMID 26496610]; DYNC1H1 (BioGRID) [PMID 35271311]; DYNC1I2 (BioGRID) [PMID 35271311]; DYNC1LI1 (BioGRID) [PMID 35271311]; DYNLT1 (BioGRID) [PMID 35271311]; E2F1 (BIND) [PMID 10766737, 11799067]; E2F2 (BIND) [PMID 10766737]; E2F3 (BIND) [PMID 10766737]; E2F4 (BIND) [PMID 10766737, 11799067, 15525513, 15782160].
CLASP2 interacts with EFTUD2 (BioGRID) [PMID 28515276]; ELP3 (BIND) [PMID 15616580]; ERBB2 (IntAct/BioGRID) [PMID 31980649]; ESR1 (IntAct/BioGRID) [PMID 31527615]; ESR2 (IntAct/BioGRID) [PMID 21182203, 29509190]; EVI5 (DIP) [PMID 20386726]; FAM43A (IntAct/BioGRID) [PMID 26186194, 28514442, 33961781]; FAXC (BioGRID) [PMID 33961781]; FEZ1 (BioGRID/HPRD) [PMID 16484223]; FEZ2 (BioGRID) [PMID 16484223]; FZR1 (BioGRID) [PMID 33306668]; GCC2 (BioGRID) [PMID 35271311]; GOPC (BioGRID) [PMID 26186194, 33961781]; GORASP1 (IntAct/BioGRID) [PMID 28514442, 33961781]; GRB2 (BioGRID) [PMID 21706016]; GSK3A (BioGRID) [PMID 36779422]; GSK3B (IntAct/BioGRID) [PMID 23455922, 29568061, 36779422]; GYG1 (IntAct) [PMID 31585087]; H2AP (BioGRID) [PMID 33961781]; H3-4 (BIND) [PMID 15619633, 16025112]; H4C1 (BIND) [PMID 15688037]; H4C11 (BIND) [PMID 15688037]; H4C12 (BIND) [PMID 15688037]; H4C13 (BIND) [PMID 15688037]; H4C14 (BIND) [PMID 15688037].
CLASP2 interacts with H4C15 (BIND) [PMID 15688037]; H4C16 (BIND) [PMID 15688037]; H4C2 (BIND) [PMID 15688037]; H4C3 (BIND) [PMID 15688037]; H4C4 (BIND) [PMID 15688037]; H4C5 (BIND) [PMID 15688037]; H4C6 (BIND) [PMID 15688037]; H4C8 (BIND) [PMID 15688037]; H4C9 (BIND) [PMID 15688037]; HAPSTR1 (BioGRID) [PMID 35776542]; HDAC1 (BIND) [PMID 15619633, 15688037]; HDAC2 (BIND) [PMID 15619633]; HDAC3 (BIND) [PMID 15619633]; HDAC4 (BIND) [PMID 15619633]; HDAC5 (BIND) [PMID 15619633]; HES1 (BIND) [PMID 15546612]; HNRNPL (BioGRID) [PMID 28611215]; HSPA5 (BioGRID) [PMID 35271311]; ID2 (IntAct/BioGRID) [PMID 28514442, 33961781]; JAKMIP1 (BioGRID) [PMID 35271311]; JUN (BIND) [PMID 15546613]; KAT2B (BIND) [PMID 15616580]; KIF1B (DIP) [PMID 20386726]; KIF1C (DIP) [PMID 20386726]; KLHDC3 (IntAct/BioGRID) [PMID 28514442, 33961781].
CLASP2 interacts with KRT25 (BIND) [PMID 15546612]; LINC02910 (BioGRID) [PMID 33961781]; LRRK2 (IntAct) [PMID 31046837]; LXN (BioGRID) [PMID 17353931]; LYPD3 (IntAct/BioGRID) [PMID 26186194, 28514442, 33961781]; MAPRE1 (IntAct/BioGRID) [PMID 19632184, 23001180, 26186194, 26496610, 27173435, 28514442 and 4 more]; MAPRE2 (HPRD) [PMID 15631994]; MAPRE3 (BioGRID) [PMID 34079125]; MAPT (IntAct) [PMID 35063084]; MARK2 (IntAct/BioGRID) [PMID 19615732, 26496610, 35271311]; MARK3 (BioGRID) [PMID 29089450, 35271311]; MECP2 (BIND) [PMID 14633992]; MOV10 (BioGRID) [PMID 22658674]; MPG (BioGRID) [PMID 23537643]; MYH9 (DIP) [PMID 20386726]; MYO1C (DIP) [PMID 20386726]; NIN (IntAct/BioGRID) [PMID 26638075, 35271311]; NTRK1 (BioGRID) [PMID 25921289]; NUP93 (DIP) [PMID 20386726]; NXF1 (BioGRID) [PMID 22658674]; OTULIN (BioGRID) [PMID 36398858]; PAFAH1B1 (BioGRID) [PMID 35271311]; PAGE4 (BioGRID) [PMID 32698014]; PAN2 (BioGRID) [PMID 23398456]; PEA15 (BioGRID) [PMID 33961781].
CLASP2 interacts with PHLDB2 (DIP) [PMID 20386726]; PIAS2 (BIND) [PMID 15580267]; PLEKHA4 (BioGRID) [PMID 31091453]; PNMA2 (BioGRID) [PMID 33961781]; POLR2A (BIND) [PMID 15546612]; POR (BioGRID) [PMID 35271311]; PPP4C (IntAct/BioGRID) [PMID 27880917]; PRKN (BioGRID) [PMID 35509820]; PRMT1 (BioGRID) [PMID 34728620]; PSENEN (BioGRID) [PMID 33961781]; PSMA5 (BioGRID) [PMID 34831298]; PTBP3 (IntAct) [PMID 22575643]; PYGM (IntAct/BioGRID) [PMID 23414517]; RAD21 (BioGRID) [PMID 22145905]; RAF1 (BioGRID) [PMID 36244648]; RANBP2 (DIP) [PMID 20386726]; RANGAP1 (DIP) [PMID 20386726]; RBFOX2 (BioGRID) [PMID 30217970]; RBL2 (BIND) [PMID 15525513]; RBPJ (BIND) [PMID 15546612]; RC3H1 (BioGRID) [PMID 26170170, 30209976]; RC3H2 (BioGRID) [PMID 30209976]; RCBTB2 (BioGRID) [PMID 35271311]; REST (BIND) [PMID 15035981]; RPL15 (BioGRID) [PMID 33961781].
CLASP2 interacts with RYBP (IntAct) [PMID 34316702]; SFN (IntAct/BioGRID) [PMID 36931259]; SMARCA4 (BIND) [PMID 15035981, 15616580]; SMARCA5 (BIND) [PMID 15616580]; SMARCC2 (BIND) [PMID 15035981]; SMURF1 (BioGRID) [PMID 23184937]; SMYD2 (BioGRID) [PMID 17353931]; SNRNP70 (BioGRID) [PMID 29802200]; SP1 (BIND) [PMID 15619633]; SP3 (BIND) [PMID 15619633]; SRPK2 (BioGRID) [PMID 26167880]; STAU1 (BioGRID) [PMID 30948266]; STIP1 (BioGRID) [PMID 33239621]; STRADA (BioGRID) [PMID 35271311]; SUPT16H (BIND) [PMID 15546612]; TAF5L (BioGRID) [PMID 35271311]; TIPARP (BioGRID) [PMID 35439318]; TOP3B (BioGRID) [PMID 35748872]; TP53BP1 (BioGRID) [PMID 22990118]; TRIM28 (BioGRID) [PMID 36129980]; TRIM36 (BioGRID) [PMID 34079125]; TRIM67 (BioGRID) [PMID 36215168]; TRIP4 (BioGRID) [PMID 27684187]; TUBA1A (IntAct) [PMID 27291054]; TUBB3 (IntAct) [PMID 27291054].
CLASP2 interacts with TUBB4B (BioGRID) [PMID 35271311]; UBE2O (BioGRID) [PMID 35271311]; UBR3 (BioGRID) [PMID 33961781]; USP12 (BioGRID) [PMID 35271311]; VIRMA (BioGRID) [PMID 29507755]; WDR48 (BioGRID) [PMID 35271311]; XPO1 (BioGRID) [PMID 26673895]; YWHAB (IntAct/BioGRID) [PMID 24255178, 28514442, 33961781, 35271311, 36931259]; YWHAE (IntAct/BioGRID) [PMID 17979178, 35271311, 36931259]; YWHAG (IntAct/BioGRID) [PMID 28514442, 33961781, 35271311, 36931259]; YWHAH (IntAct/BioGRID) [PMID 17979178, 28514442, 33961781, 35271311, 36931259]; YWHAQ (IntAct/BioGRID) [PMID 28514442, 33961781, 35271311, 36931259]; YWHAZ (IntAct/BioGRID) [PMID 28514442, 33961781, 35271311, 36931259]; ZNF598 (BioGRID) [PMID 28685749]; ZRANB1 (BioGRID) [PMID 35944360].